OBSL1 (Homo sapiens): relations recorded in curated interaction databases (part 1 of 2)

OBSL1 interacts with AAAS (BioGRID) [PMID 24711643]; AATF (BioGRID) [PMID 24711643]; ABCD3 (BioGRID) [PMID 24711643]; ABCF1 (BioGRID) [PMID 24711643, 31343991]; ABI2 (IntAct/BioGRID) [PMID 28514442, 33961781]; ACIN1 (BioGRID) [PMID 24711643]; ACLY (BioGRID) [PMID 24711643]; ACOT9 (BioGRID) [PMID 31343991]; ACSL3 (BioGRID) [PMID 24711643]; ACTA1 (BioGRID) [PMID 24711643]; ACTBL2 (BioGRID) [PMID 24711643]; ACTC1 (BioGRID) [PMID 31343991]; ACTN1 (BioGRID) [PMID 24711643]; ACTN4 (BioGRID) [PMID 24711643]; ACTR2 (BioGRID) [PMID 24711643]; ACTR3 (BioGRID) [PMID 24711643]; ADAR (BioGRID) [PMID 24711643]; ADCYAP1 (BioGRID) [PMID 31343991]; ADGRG2 (HPRD) [PMID 15174051]; ADPRH (IntAct/BioGRID) [PMID 28514442, 33961781]; ADRA1B (HPRD) [PMID 15174051]; ADRM1 (BioGRID) [PMID 31343991]; AFDN (BioGRID) [PMID 24711643]; AGA (HPRD) [PMID 15174051]; AGO1 (BioGRID) [PMID 31343991].
OBSL1 interacts with AGPAT1 (BioGRID) [PMID 31343991]; AGTPBP1 (BioGRID) [PMID 31343991]; AHNAK (BioGRID) [PMID 24711643]; AHSG (HPRD) [PMID 15174051]; AIMP1 (BioGRID) [PMID 31343991]; ALB (IntAct/BioGRID/HPRD) [PMID 15174051]; ALDH3B1 (IntAct/BioGRID) [PMID 26186194, 28514442, 33961781]; ALDH3B2 (BioGRID) [PMID 26186194]; ALPK2 (BioGRID) [PMID 33961781]; ALYREF (BioGRID) [PMID 24711643]; AMPD3 (HPRD) [PMID 15174051]; ANAPC2 (BioGRID) [PMID 34079125]; ANKRA2 (IntAct/BioGRID) [PMID 25752541]; ANPEP (BioGRID) [PMID 31343991]; ANTXR1 (IntAct/BioGRID) [PMID 26186194, 28514442, 33961781]; ANXA1 (BioGRID) [PMID 24711643]; ANXA2 (BioGRID) [PMID 24711643]; AP1M1 (HPRD) [PMID 15174051]; AP2A1 (BioGRID) [PMID 24711643]; AP4E1 (HPRD) [PMID 15174051]; APOA1 (HPRD) [PMID 15174051]; APOA2 (HPRD) [PMID 15174051]; APOA4 (HPRD) [PMID 15174051]; APOBEC3D (BioGRID) [PMID 31343991]; APOC1 (HPRD) [PMID 15174051].
OBSL1 interacts with APOC2 (HPRD) [PMID 15174051]; APOC3 (HPRD) [PMID 15174051]; APOE (HPRD) [PMID 15174051]; APP (IntAct/BioGRID) [PMID 28514442, 33961781]; AQR (BioGRID) [PMID 24711643]; AR (BioGRID) [PMID 31343991]; ARF1 (DIP) [PMID 21572988]; ARF6 (BioGRID) [PMID 34079125]; ARHGAP32 (BioGRID) [PMID 31343991]; ARHGEF35 (IntAct/BioGRID) [PMID 28514442, 33961781]; ARIH1 (BioGRID) [PMID 27565346]; ARPC2 (BioGRID) [PMID 24711643]; ARPC3 (BioGRID) [PMID 24711643]; ASPH (BioGRID) [PMID 31343991]; ATAD3A (BioGRID) [PMID 24711643]; ATF1 (BioGRID) [PMID 24711643]; ATG3 (BioGRID) [PMID 20562859]; ATM (HPRD) [PMID 15174051]; ATP5F1A (BioGRID) [PMID 24711643]; ATP5F1B (BioGRID) [PMID 24711643]; ATP5PO (BioGRID) [PMID 24711643]; ATP6V0A2 (BioGRID) [PMID 31343991]; ATRIP (BioGRID) [PMID 31343991]; BAG2 (BioGRID) [PMID 24711643]; BAZ1B (BioGRID) [PMID 24711643].
OBSL1 interacts with BBC3 (HPRD) [PMID 15174051]; BCAS2 (BioGRID) [PMID 24711643]; BCLAF1 (BioGRID) [PMID 24711643]; BMX (BioGRID) [PMID 31343991]; BOP1 (BioGRID) [PMID 24711643, 31343991]; BRD2 (BioGRID) [PMID 24711643]; BRIX1 (BioGRID) [PMID 24711643]; BYSL (BioGRID) [PMID 31343991]; C1QB (BioGRID) [PMID 31343991]; C1QBP (BioGRID) [PMID 24711643]; CABLES1 (HPRD) [PMID 15174051]; CACNA1B (BioGRID) [PMID 31343991]; CACNG5 (IntAct/BioGRID) [PMID 28514442, 33961781]; CAD (BioGRID) [PMID 24711643, 31343991]; CALD1 (BioGRID) [PMID 24711643]; CALM1 (BioGRID) [PMID 33961781, 35271311]; CALM2 (BioGRID) [PMID 33961781, 35271311]; CALM3 (BioGRID) [PMID 33961781, 35271311]; CALML3 (BioGRID) [PMID 31343991]; CALU (BioGRID) [PMID 26186194]; CAMKK2 (IntAct/BioGRID) [PMID 20562859, 31343991, 32707033, 33961781]; CAMTA1 (HPRD) [PMID 15174051]; CANX (BioGRID) [PMID 31343991]; CAPZA1 (BioGRID) [PMID 24711643]; CAPZA2 (BioGRID) [PMID 24711643].
OBSL1 interacts with CAPZB (BioGRID) [PMID 24711643, 35271311]; CASQ2 (IntAct/BioGRID) [PMID 26186194, 28514442, 33961781]; CAVIN1 (IntAct/BioGRID) [PMID 28514442, 33961781]; CBLB (BioGRID) [PMID 31343991]; CBX1 (BioGRID) [PMID 24711643]; CBX3 (BioGRID) [PMID 24711643]; CBX5 (BioGRID) [PMID 24711643]; CCAR2 (BioGRID) [PMID 24711643]; CCDC117 (BioGRID) [PMID 26186194]; CCDC8 (DIP/BioGRID) [PMID 21572988, 21737058, 24711643, 25752541, 31343991]; CCDC86 (BioGRID) [PMID 24711643, 31343991]; CCT2 (DIP/BioGRID) [PMID 21572988, 24711643]; CCT3 (DIP/BioGRID) [PMID 21572988, 24711643]; CCT5 (BioGRID) [PMID 24711643]; CCT6A (DIP/BioGRID) [PMID 21572988, 24711643]; CCT6B (DIP) [PMID 21572988]; CCT7 (DIP) [PMID 21572988]; CCT8 (BioGRID) [PMID 24711643]; CD2BP2 (IntAct/BioGRID) [PMID 28514442, 33961781]; CD6 (BioGRID) [PMID 33961781]; CDC45 (HPRD) [PMID 15174051]; CDC5L (BioGRID) [PMID 24711643]; CDCA8 (BioGRID) [PMID 24711643]; CDCP1 (HPRD) [PMID 15174051]; CDK1 (BioGRID) [PMID 24711643].
OBSL1 interacts with CDKN2AIPNL (BioGRID) [PMID 31343991]; CEBPZ (BioGRID) [PMID 24711643]; CECR2 (BioGRID) [PMID 31753913]; CENPF (BioGRID) [PMID 24711643]; CENPM (BioGRID) [PMID 31343991]; CEP44 (HPRD) [PMID 15174051]; CFAP45 (BioGRID) [PMID 31343991]; CFAP70 (BioGRID) [PMID 31343991]; CFB (HPRD) [PMID 15174051]; CFD (HPRD) [PMID 15174051]; CFH (HPRD) [PMID 15174051]; CFTR (IntAct) [PMID 36012204]; CGN (BioGRID) [PMID 24711643]; CHAF1B (BioGRID) [PMID 24711643]; CHCHD3 (BioGRID) [PMID 24711643]; CHD1 (BioGRID) [PMID 24711643, 31343991]; CHD4 (BioGRID) [PMID 24711643]; CHERP (BioGRID) [PMID 24711643]; CHIT1 (BioGRID) [PMID 31343991]; CHKB (HPRD) [PMID 15174051]; CHTOP (BioGRID) [PMID 24711643]; CIRBP (BioGRID) [PMID 31343991]; CIT (BioGRID) [PMID 24711643]; CIZ1 (BioGRID) [PMID 24711643]; CKAP4 (BioGRID) [PMID 24711643].
OBSL1 interacts with CKB (BioGRID) [PMID 24711643]; CLCA2 (HPRD) [PMID 15174051]; CLEC16A (BioGRID) [PMID 36538041]; CLTA (BioGRID) [PMID 24711643]; CLTC (BioGRID) [PMID 24711643]; CMSS1 (BioGRID) [PMID 31343991]; CNOT1 (HPRD) [PMID 15174051]; COIL (BioGRID) [PMID 24711643]; COPA (BioGRID) [PMID 24711643]; CORO1C (BioGRID) [PMID 24711643]; COX14 (BioGRID) [PMID 31343991]; CPSF1 (BioGRID) [PMID 24711643]; CPSF2 (BioGRID) [PMID 24711643]; CPSF6 (BioGRID) [PMID 24711643]; CPSF7 (BioGRID) [PMID 24711643]; CRB1 (HPRD) [PMID 15174051]; CRNKL1 (BioGRID) [PMID 24711643]; CROT (HPRD) [PMID 15174051]; CSNK2A1 (BioGRID) [PMID 24711643]; CSNK2B (BioGRID) [PMID 24711643, 35271311]; CST3 (HPRD) [PMID 15174051]; CSTF2 (BioGRID) [PMID 24711643]; CTNNA1 (BioGRID) [PMID 24711643]; CTNNB1 (BioGRID) [PMID 24711643]; CTSL (HPRD) [PMID 15174051].
OBSL1 interacts with CTTN (BioGRID) [PMID 24711643]; CUL1 (DIP) [PMID 21572988]; CUL2 (DIP) [PMID 21572988]; CUL7 (IntAct/DIP/BioGRID) [PMID 21572988, 21737058, 25752541, 31343991]; CUL9 (BioGRID) [PMID 31343991]; CUTA (BioGRID) [PMID 31343991]; CXCR6 (BioGRID) [PMID 31343991]; CXXC1 (BioGRID) [PMID 31343991]; DAXX (BioGRID) [PMID 31343991]; DAZAP1 (BioGRID) [PMID 24711643]; DCD (HPRD) [PMID 15174051]; DDAH1 (BioGRID) [PMID 31343991]; DDB1 (BioGRID) [PMID 24711643]; DDX1 (BioGRID) [PMID 24711643]; DDX10 (BioGRID) [PMID 24711643]; DDX17 (BioGRID) [PMID 24711643]; DDX18 (BioGRID) [PMID 24711643]; DDX21 (BioGRID) [PMID 24711643]; DDX23 (BioGRID) [PMID 24711643]; DDX27 (BioGRID) [PMID 24711643, 31343991]; DDX39B (BioGRID) [PMID 24711643]; DDX3X (BioGRID) [PMID 24711643]; DDX41 (BioGRID) [PMID 24711643]; DDX42 (BioGRID) [PMID 24711643]; DDX46 (BioGRID) [PMID 24711643].
OBSL1 interacts with DDX47 (BioGRID) [PMID 24711643]; DDX5 (BioGRID) [PMID 24711643]; DDX50 (BioGRID) [PMID 24711643, 31343991]; DDX52 (BioGRID) [PMID 24711643]; DDX54 (BioGRID) [PMID 24711643, 31343991]; DDX55 (BioGRID) [PMID 31343991]; DDX56 (BioGRID) [PMID 24711643]; DDX6 (BioGRID) [PMID 24711643]; DEK (BioGRID) [PMID 24711643]; DERL1 (HPRD) [PMID 15174051]; DGKG (HPRD) [PMID 15174051]; DHX15 (BioGRID) [PMID 24711643]; DHX16 (BioGRID) [PMID 24711643]; DHX29 (BioGRID) [PMID 31343991]; DHX30 (BioGRID) [PMID 24711643]; DHX57 (BioGRID) [PMID 31343991]; DHX8 (BioGRID) [PMID 24711643]; DHX9 (BioGRID) [PMID 24711643]; DICER1 (HPRD) [PMID 15174051]; DKC1 (BioGRID) [PMID 24711643, 31343991]; DLAT (BioGRID) [PMID 31343991]; DMD (HPRD) [PMID 15174051]; DNAAF1 (IntAct/BioGRID) [PMID 27173435]; DNAAF8 (IntAct/BioGRID) [PMID 28514442, 33961781]; DNAH1 (BioGRID) [PMID 31343991].
OBSL1 interacts with DNAJA1 (BioGRID) [PMID 24711643]; DNAJA2 (BioGRID) [PMID 33957083]; DNAJC13 (BioGRID) [PMID 31343991]; DNAJC7 (BioGRID) [PMID 33957083]; DNAJC9 (BioGRID) [PMID 31343991]; DNM1P34 (BioGRID) [PMID 31343991]; DNTTIP2 (BioGRID) [PMID 24711643]; DPP7 (BioGRID) [PMID 31343991]; DSG2 (BioGRID) [PMID 24711643]; DSP (BioGRID) [PMID 24711643]; DST (BioGRID) [PMID 24711643]; DVL3 (IntAct/BioGRID) [PMID 28514442, 31343991, 33961781]; DYNC1H1 (BioGRID) [PMID 24711643]; DYRK1A (BioGRID) [PMID 30773093]; EBNA1BP2 (BioGRID) [PMID 24711643]; ECM2 (BioGRID) [PMID 31343991]; EDC4 (BioGRID) [PMID 24711643]; EEF1A1 (BioGRID) [PMID 24711643]; EEF1A2 (BioGRID) [PMID 31343991]; EEF1G (BioGRID) [PMID 24711643]; EFTUD2 (BioGRID) [PMID 24711643]; EGLN3 (BioGRID) [PMID 26972000]; EIF2AK2 (BioGRID) [PMID 31343991]; EIF3A (BioGRID) [PMID 24711643]; EIF4A1 (BioGRID) [PMID 24711643].
OBSL1 interacts with EIF4A3 (BioGRID) [PMID 24711643]; EIF5B (BioGRID) [PMID 24711643, 31343991]; EIF6 (BioGRID) [PMID 24711643]; ELAVL1 (BioGRID) [PMID 24711643]; EMD (BioGRID) [PMID 24711643]; EMG1 (BioGRID) [PMID 24711643]; ENO1 (BioGRID) [PMID 24711643]; EP400 (BioGRID) [PMID 24711643]; EPHB6 (BioGRID) [PMID 31343991]; EPPK1 (BioGRID) [PMID 24711643]; ERC2 (BioGRID) [PMID 31343991]; EWSR1 (BioGRID) [PMID 24711643]; EXOSC10 (BioGRID) [PMID 24711643, 31343991]; EXOSC4 (BioGRID) [PMID 31343991]; EXOSC5 (BioGRID) [PMID 31343991]; EXOSC6 (BioGRID) [PMID 24711643, 31343991]; EXOSC7 (BioGRID) [PMID 31343991]; EXOSC9 (BioGRID) [PMID 24711643, 31343991]; EZH2 (BioGRID) [PMID 27634302]; EZR (BioGRID) [PMID 24711643]; F2 (HPRD) [PMID 15174051]; F7 (HPRD) [PMID 15174051]; FAM219A (IntAct/BioGRID) [PMID 26186194, 28514442, 33961781]; FAM222A (BioGRID) [PMID 31343991]; FANCA (BioGRID) [PMID 31343991].
OBSL1 interacts with FASN (BioGRID) [PMID 24711643]; FBL (BioGRID) [PMID 24711643]; FBLN5 (BioGRID) [PMID 33961781]; FBXW8 (IntAct/DIP/BioGRID) [PMID 21572988, 31343991]; FGA (HPRD) [PMID 15174051]; FIP1L1 (BioGRID) [PMID 24711643]; FLNA (BioGRID) [PMID 24711643]; FLNB (BioGRID) [PMID 24711643]; FLNC (BioGRID) [PMID 24711643]; FLOT1 (BioGRID) [PMID 24711643]; FLOT2 (BioGRID) [PMID 24711643]; FN1 (HPRD) [PMID 15174051]; FNIP1 (BioGRID) [PMID 31343991]; FTSJ3 (BioGRID) [PMID 24711643, 31343991]; FUBP1 (BioGRID) [PMID 24711643]; FUBP3 (BioGRID) [PMID 24711643]; FUS (BioGRID) [PMID 24711643]; FXR2 (BioGRID) [PMID 31343991]; G3BP1 (BioGRID) [PMID 31343991]; G3BP2 (BioGRID) [PMID 31343991]; GABBR1 (HPRD) [PMID 15174051]; GANAB (BioGRID) [PMID 24711643]; GAPDH (BioGRID) [PMID 24711643]; GAR1 (BioGRID) [PMID 24711643]; GARIN5B (HPRD) [PMID 15174051].
OBSL1 interacts with GART (BioGRID) [PMID 31343991]; GATAD2A (BioGRID) [PMID 24711643]; GCHFR (IntAct/BioGRID) [PMID 28514442, 33961781]; GCN1 (BioGRID/HPRD) [PMID 15174051, 24711643]; GEMIN4 (BioGRID) [PMID 31343991]; GFAP (HPRD) [PMID 15174051]; GGNBP2 (BioGRID) [PMID 31343991]; GJC2 (HPRD) [PMID 15174051]; GLB1 (BioGRID) [PMID 31343991]; GLYR1 (BioGRID) [PMID 31343991]; GNL2 (BioGRID) [PMID 24711643]; GNL3 (BioGRID) [PMID 24711643]; GOLGA3 (BioGRID) [PMID 31343991]; GOLGB1 (BioGRID) [PMID 24711643]; GPI (BioGRID) [PMID 24711643]; GPR156 (IntAct/BioGRID) [PMID 28514442, 33961781]; GPRASP2 (BioGRID) [PMID 31343991]; GRAP2 (HPRD) [PMID 15174051]; GRIK1 (BioGRID) [PMID 31343991]; GRSF1 (BioGRID) [PMID 31343991]; GSN (BioGRID/HPRD) [PMID 15174051, 24711643]; GSR (BioGRID) [PMID 31343991]; GTF3C1 (BioGRID) [PMID 24711643]; GTPBP4 (BioGRID) [PMID 24711643]; H1-0 (BioGRID) [PMID 24711643].
OBSL1 interacts with H1-10 (BioGRID) [PMID 24711643]; H1-4 (BioGRID) [PMID 24711643]; H2AC1 (BioGRID) [PMID 24711643]; H2AC18 (BioGRID) [PMID 24711643]; H2AC19 (BioGRID) [PMID 24711643]; H2AC21 (BioGRID) [PMID 31343991]; H2AZ1 (BioGRID) [PMID 31343991]; H2AZ2 (BioGRID) [PMID 24711643]; H2BC15 (BioGRID) [PMID 24711643]; H2BC21 (BioGRID) [PMID 24711643]; H3-5 (BioGRID) [PMID 31343991]; H3C13 (BioGRID) [PMID 24711643]; H3C14 (BioGRID) [PMID 24711643]; H3C15 (BioGRID) [PMID 24711643]; H4C1 (BioGRID) [PMID 24711643]; H4C11 (BioGRID) [PMID 24711643]; H4C12 (BioGRID) [PMID 24711643]; H4C13 (BioGRID) [PMID 24711643]; H4C14 (BioGRID) [PMID 24711643]; H4C15 (BioGRID) [PMID 24711643]; H4C16 (BioGRID) [PMID 24711643]; H4C2 (BioGRID) [PMID 24711643]; H4C3 (BioGRID) [PMID 24711643]; H4C4 (BioGRID) [PMID 24711643]; H4C5 (BioGRID) [PMID 24711643].
OBSL1 interacts with H4C6 (BioGRID) [PMID 24711643]; H4C8 (BioGRID) [PMID 24711643]; H4C9 (BioGRID) [PMID 24711643]; HACD3 (BioGRID) [PMID 24711643]; HAX1 (BioGRID) [PMID 32877691]; HBA1 (BioGRID) [PMID 24711643]; HBA2 (BioGRID) [PMID 24711643]; HDAC2 (BioGRID) [PMID 24711643]; HDLBP (BioGRID) [PMID 24711643, 36244648]; HEATR1 (BioGRID) [PMID 24711643]; HECTD1 (BioGRID) [PMID 33711283]; HERC2 (BioGRID) [PMID 25476789]; HMGA1 (BioGRID) [PMID 24711643]; HMGA2 (BioGRID) [PMID 24711643]; HNRNPA0 (BioGRID) [PMID 24711643]; HNRNPA1 (BioGRID) [PMID 24711643]; HNRNPA2B1 (BioGRID) [PMID 24711643]; HNRNPA3 (BioGRID) [PMID 24711643]; HNRNPAB (BioGRID) [PMID 24711643]; HNRNPC (BioGRID) [PMID 24711643]; HNRNPD (BioGRID) [PMID 24711643]; HNRNPDL (BioGRID) [PMID 24711643]; HNRNPF (BioGRID) [PMID 24711643]; HNRNPH1 (BioGRID) [PMID 24711643]; HNRNPH2 (BioGRID) [PMID 24711643].
OBSL1 interacts with HNRNPH3 (BioGRID) [PMID 24711643]; HNRNPK (BioGRID) [PMID 24711643]; HNRNPL (BioGRID) [PMID 24711643]; HNRNPR (BioGRID) [PMID 24711643]; HNRNPU (BioGRID) [PMID 24711643]; HNRNPUL1 (BioGRID) [PMID 24711643]; HNRNPUL2 (BioGRID) [PMID 24711643]; HP (HPRD) [PMID 15174051]; HP1BP3 (BioGRID) [PMID 24711643]; HPX (HPRD) [PMID 15174051]; HSD17B10 (BioGRID) [PMID 24711643]; HSP90AB1 (BioGRID) [PMID 24711643]; HSP90B1 (BioGRID) [PMID 24711643]; HSPA5 (BioGRID) [PMID 24711643]; HSPA9 (BioGRID) [PMID 24711643]; HSPB1 (IntAct/BioGRID) [PMID 25277244]; HSPD1 (BioGRID) [PMID 24711643]; HUWE1 (BioGRID) [PMID 31343991]; IDUA (BioGRID) [PMID 31343991]; IGDCC4 (HPRD) [PMID 15174051]; IGF2BP1 (BioGRID) [PMID 24711643]; IGF2BP3 (BioGRID) [PMID 24711643]; IGHG1 (HPRD) [PMID 15174051]; IGKC (HPRD) [PMID 15174051]; IK (BioGRID) [PMID 24711643].
OBSL1 interacts with IKZF4 (BioGRID) [PMID 33961781]; ILF2 (BioGRID) [PMID 24711643]; ILF3 (BioGRID) [PMID 24711643]; IMMT (BioGRID) [PMID 24711643]; IMP3 (BioGRID) [PMID 24711643]; INA (BioGRID) [PMID 24711643]; INTS5 (BioGRID) [PMID 31343991]; IQCA1L (BioGRID) [PMID 31343991]; IQGAP1 (BioGRID) [PMID 24711643]; IRF2BP1 (BioGRID) [PMID 24711643]; ITGA2 (HPRD) [PMID 15174051]; ITGB5 (HPRD) [PMID 15174051]; ITIH1 (HPRD) [PMID 15174051]; ITPR3 (BioGRID) [PMID 24711643]; JARID2 (HPRD) [PMID 15174051]; JPH4 (BioGRID) [PMID 31343991]; JUP (BioGRID) [PMID 24711643]; KANK2 (BioGRID) [PMID 31343991]; KBTBD7 (IntAct/BioGRID) [PMID 20562859, 31343991]; KCNA4 (BioGRID) [PMID 33961781]; KCNE4 (BioGRID) [PMID 20498229]; KCNMA1 (HPRD) [PMID 15174051]; KDM1A (BioGRID) [PMID 24711643]; KHDRBS1 (BioGRID) [PMID 24711643]; KHSRP (BioGRID) [PMID 24711643].
OBSL1 interacts with KIF14 (BioGRID) [PMID 24711643, 31586073]; KIF22 (BioGRID) [PMID 24711643, 31343991]; KIF23 (BioGRID) [PMID 31343991]; KIF2A (BioGRID) [PMID 24711643]; KLHL2 (IntAct/BioGRID) [PMID 28514442, 33961781]; KLK3 (HPRD) [PMID 15174051]; KPNA2 (BioGRID) [PMID 24711643]; KPNB1 (BioGRID) [PMID 24711643]; KRR1 (BioGRID) [PMID 31343991]; KRT1 (HPRD) [PMID 15174051]; KRT10 (HPRD) [PMID 15174051]; KRT13 (HPRD) [PMID 15174051]; KRT14 (BioGRID/HPRD) [PMID 15174051, 24711643, 31343991]; KRT16 (BioGRID/HPRD) [PMID 15174051, 31343991]; KRT17 (BioGRID) [PMID 24711643, 31343991]; KRT18 (BioGRID) [PMID 24711643]; KRT33B (BioGRID) [PMID 24711643]; KRT5 (BioGRID/HPRD) [PMID 15174051, 24711643, 31343991]; KRT6A (BioGRID/HPRD) [PMID 15174051, 31343991]; KRT6B (BioGRID/HPRD) [PMID 15174051, 31343991]; KRT8 (BioGRID) [PMID 31343991]; KRT82 (BioGRID) [PMID 24711643]; KRT86 (BioGRID) [PMID 24711643]; KRT9 (HPRD) [PMID 15174051]; LAMA5 (BioGRID) [PMID 31343991].
OBSL1 interacts with LAMB1 (BioGRID) [PMID 31343991]; LAMP1 (BioGRID) [PMID 34079125]; LAMTOR1 (BioGRID) [PMID 34079125]; LANCL1 (BioGRID) [PMID 31343991]; LARP4 (BioGRID) [PMID 31343991]; LARP7 (BioGRID) [PMID 31343991]; LAS1L (BioGRID) [PMID 24711643]; LAT (HPRD) [PMID 15174051]; LBHD1 (IntAct/BioGRID) [PMID 28514442, 33961781]; LBR (BioGRID) [PMID 24711643]; LCK (BioGRID) [PMID 31343991]; LDB3 (HPRD) [PMID 15174051]; LDHA (BioGRID) [PMID 24711643]; LGALS3BP (BioGRID) [PMID 24711643]; LIMA1 (BioGRID) [PMID 24711643]; LMBR1L (BioGRID) [PMID 31073040]; LMNA (BioGRID) [PMID 24711643]; LMNB1 (BioGRID) [PMID 24711643]; LMNB2 (BioGRID) [PMID 24711643]; LOXL4 (BioGRID) [PMID 31343991]; LRRC1 (BioGRID) [PMID 31343991]; LRRC53 (BioGRID) [PMID 31343991]; LRRC59 (BioGRID) [PMID 24711643, 31343991]; LTB4R2 (IntAct/BioGRID) [PMID 28298427]; LUC7L3 (BioGRID) [PMID 24711643].
OBSL1 interacts with MACF1 (BioGRID) [PMID 24711643, 31343991]; MACROH2A1 (BioGRID) [PMID 24711643]; MACROH2A2 (BioGRID) [PMID 24711643]; MAEA (BioGRID) [PMID 31343991]; MAGEA10 (BioGRID) [PMID 31343991]; MAP2 (BioGRID) [PMID 31343991]; MAP4K4 (BioGRID) [PMID 24711643]; MAP7D1 (BioGRID) [PMID 31343991]; MAPK11 (IntAct/BioGRID) [PMID 23602568]; MAPK14 (IntAct/BioGRID) [PMID 23455922, 23602568, 26186194, 28514442, 32707033, 33961781 and 1 more]; MATR3 (BioGRID) [PMID 24711643]; MCM2 (BioGRID) [PMID 24711643]; MCM3 (BioGRID) [PMID 24711643]; MCM5 (BioGRID) [PMID 24711643]; MCM6 (BioGRID) [PMID 24711643]; MCM7 (BioGRID) [PMID 24711643]; MCPH1 (BioGRID) [PMID 29150431]; MDC1 (BioGRID) [PMID 24711643]; MDH2 (BioGRID) [PMID 24711643]; MDK (BioGRID) [PMID 31343991]; MDN1 (BioGRID) [PMID 24711643]; MFAP1 (BioGRID) [PMID 24711643]; MGA (BioGRID) [PMID 24711643]; MGAM2 (BioGRID) [PMID 31343991]; MIA2 (HPRD) [PMID 15174051].
OBSL1 interacts with MIDEAS (BioGRID) [PMID 31343991]; MISP (IntAct/BioGRID) [PMID 28514442, 33961781]; MKI67 (BioGRID) [PMID 24711643]; MRE11 (BioGRID) [PMID 24711643]; MRPL52 (BioGRID) [PMID 31343991]; MRPS14 (BioGRID) [PMID 31343991]; MRPS16 (BioGRID) [PMID 31343991]; MRPS21 (BioGRID) [PMID 31343991]; MRPS28 (BioGRID) [PMID 31343991]; MRPS31 (BioGRID) [PMID 31343991]; MRPS35 (BioGRID) [PMID 31343991]; MRTO4 (BioGRID) [PMID 24711643]; MTA2 (BioGRID) [PMID 24711643]; MTMR2 (BioGRID) [PMID 31343991]; MTMR4 (BioGRID) [PMID 28675297]; MTPAP (BioGRID) [PMID 31343991]; MTREX (BioGRID) [PMID 24711643, 31343991]; MYBBP1A (BioGRID) [PMID 24711643, 31343991]; MYEF2 (BioGRID) [PMID 24711643]; MYL1 (BioGRID) [PMID 31343991]; MYL4 (HPRD) [PMID 15174051]; MYLK3 (IntAct/BioGRID) [PMID 28514442, 33961781]; NAPA (BioGRID) [PMID 31343991]; NAT10 (BioGRID) [PMID 24711643]; NCBP1 (BioGRID) [PMID 24711643].